Organism: Homo sapiens
Source: GenCC gene-disease validity submissions

Genes (3):
- ERGIC1 (endoplasmic reticulum-golgi intermediate compartment 1): limited (autosomal recessive, Labcorp Genetics (formerly Invitae)) PMID:28317099 PMID:31230720; supportive (autosomal recessive, Orphanet) PMID:28317099; strong (autosomal recessive, PanelApp Australia) PMID:28317099 PMID:31230720
- COL25A1 (collagen type XXV alpha 1 chain): supportive (autosomal recessive, Orphanet) PMID:35077597
- SCYL2 (SCY1 like pseudokinase 2): supportive (autosomal recessive, Orphanet) PMID:31960134

Disease: arthrogryposis multiplex congenita 2, neurogenic type
Identifier: MONDO:0008823
